Organism: Homo sapiens
Source: Harmonizome dataset DisGeNET Gene-Disease Associations
Set type: disease
Association: gene-disease associations curated from genetic association studies
Measurement: genetic association by data aggregation from genome-wide association and other genetic association studies

Genes (28):
- AKAP9 (A-kinase anchoring protein 9)
- ATN1 (atrophin 1)
- ATP2B4 (ATPase plasma membrane Ca2+ transporting 4)
- CACNA1C (calcium voltage-gated channel subunit alpha1 C)
- CALM1 (calmodulin 1)
- CALM2 (calmodulin 2)
- CAV3 (caveolin 3)
- EDA (ectodysplasin A)
- ERBB2 (erb-b2 receptor tyrosine kinase 2)
- GJB6 (gap junction protein beta 6)
- GOLGA2 (golgin A2)
- HAND2 (heart and neural crest derivatives expressed 2)
- HARS1 (histidyl-tRNA synthetase 1)
- HGS (hepatocyte growth factor-regulated tyrosine kinase substrate)
- KCNA4 (potassium voltage-gated channel subfamily A member 4)
- KCNA5 (potassium voltage-gated channel subfamily A member 5)
- KCNE1 (potassium voltage-gated channel subfamily E regulatory subunit 1)
- KCNE2 (potassium voltage-gated channel subfamily E regulatory subunit 2)
- KCNH2 (potassium voltage-gated channel subfamily H member 2)
- KCNK3 (potassium two pore domain channel subfamily K member 3)
- KCNQ1 (potassium voltage-gated channel subfamily Q member 1)
- NOS1AP (nitric oxide synthase 1 adaptor protein)
- SCD (stearoyl-CoA desaturase)
- SCN4B (sodium voltage-gated channel beta subunit 4)
- SCN5A (sodium voltage-gated channel alpha subunit 5)
- SGK1 (serum/glucocorticoid regulated kinase 1)
- SNTA1 (syntrophin alpha 1)
- SRSF5 (serine and arginine rich splicing factor 5)

Set: Congenital Long Qt Syndrome
Link: https://www.disgenet.org/browser/0/1/0/C1141890
